# ILOPROST

Organism: Homo sapiens
Source: DSigDB
Evidence: text mining of abstracts

Genes named with it (14):
- ADCY8 (adenylate cyclase 8): PMID 21586677, 20622111, 22159995, 20433310, 21085923, 21400214
- PTGER4 (prostaglandin E receptor 4): PMID 22436052, 20433310, 23850788, 22480736, 22231731
- ABCA1 (ATP binding cassette subfamily A member 1): PMID 20195728, 20047729, 21085923, 22836587, 22231731
- ATP8A2 (ATPase phospholipid transporting 8A2): PMID 21983290, 20511412, 20622111, 22159995, 21166931, 21784541
- IL6 (interleukin 6): PMID 21976777, 20649610, 21596928, 23557242, 20302663, 24035274
- PTGS1 (prostaglandin-endoperoxide synthase 1): PMID 22301626, 20144888, 20144888, 21947473, 22679221, 22679221
- PTGER3 (prostaglandin E receptor 3): PMID 22436052, 20433310, 24258486, 21591981, 22480736
- EDN1 (endothelin 1): PMID 23053682, 23118114, 23118114, 24692525, 24692525, 22115402
- DDR2 (discoidin domain receptor tyrosine kinase 2): PMID 22067137, 22133492, 22043756, 20395700, 21166931, 23578069
- PTGIR (prostaglandin I2 receptor): PMID 23042236, 20622111, 21173040, 24954635, 24954635, 22517902
- VASP (vasodilator stimulated phosphoprotein): PMID 20085435, 22436052, 20433310, 24258486, 21591981
- WDTC1 (WD and tetratricopeptide repeats 1): PMID 20085435, 24258486, 22517902, 22248260, 24391745
- TNF (tumor necrosis factor): PMID 21159177, 19851110, 21371456, 20649610, 21732365, 21716128
- IL27 (interleukin 27): PMID 21976777, 22814427, 22814427, 22590492, 22590492, 21716128
